inositol monophosphate 1-phosphatase activity
Pseudomonas aeruginosa PAO1, Gene Ontology annotations

Catalysis of the reaction: 1D-myo-inositol 1-phosphate + H2O = myo-inositol + phosphate.

Identifier: GO:0008934
Parent terms: is a inositol monophosphate phosphatase activity
Aspect: molecular function
Evidence codes: IBA biological aspect of ancestor; IEA electronic annotation

Genes annotated directly (1):
- PA3818 (type III secretion system regulator SuhB): enables, IEA; IBA
